# regulation of retina development in camera-type eye (GO:1902866)

Organism: Danio rerio
Source: FishEnrichr library GO Biological Process 2018
Set type: genes annotated to a Gene Ontology biological process

Genes (9):
dmbx1b dmbx1a atoh8 vsx2 ccnd1 dio1 dio2 id2a dio3b
